microRNA set: positive regulation of dendritic cell apoptotic process (GO:2000670)
Species: Homo sapiens
Database: miEAA, GO Annotations indirect mature

microRNAs (73):
hsa-let-7g-5p, hsa-miR-891a-3p, hsa-miR-155-5p, hsa-miR-548c-3p, hsa-miR-450a-1-3p, hsa-miR-4278, hsa-miR-205-5p, hsa-miR-6794-3p, hsa-miR-7152-3p, hsa-let-7f-5p, hsa-miR-6748-3p, hsa-miR-5698, hsa-miR-4789-3p, hsa-miR-6794-5p, hsa-miR-659-3p, hsa-miR-3913-5p, hsa-miR-4668-5p, hsa-let-7c-5p, hsa-miR-3122, hsa-miR-3652, hsa-miR-504-3p, hsa-miR-22-3p, hsa-miR-4720-5p, hsa-miR-3135b, hsa-miR-19a-3p,
hsa-miR-4458, hsa-let-7e-5p, hsa-let-7b-5p, hsa-miR-4500, hsa-miR-98-5p, hsa-let-7i-5p, hsa-miR-10a-5p, hsa-miR-143-5p, hsa-miR-222-3p, hsa-miR-1304-3p, hsa-miR-221-3p, hsa-miR-4801, hsa-miR-6513-5p, hsa-miR-335-5p, hsa-miR-187-5p, hsa-miR-10b-3p, hsa-miR-4430, hsa-miR-32-3p, hsa-miR-149-5p, hsa-miR-3620-3p, hsa-miR-4643, hsa-miR-1-3p, hsa-miR-5693, hsa-miR-628-5p, hsa-miR-19b-3p,
hsa-miR-6732-5p, hsa-miR-6805-5p, hsa-miR-548v, hsa-miR-4330, hsa-let-7d-5p, hsa-miR-335-3p, hsa-miR-3942-3p, hsa-miR-3148, hsa-miR-615-3p, hsa-miR-564, hsa-miR-6499-3p, hsa-miR-4731-3p, hsa-let-7a-5p, hsa-miR-4639-3p, hsa-miR-4716-3p, hsa-miR-29b-2-5p, hsa-miR-5002-5p, hsa-miR-122-5p, hsa-miR-625-5p, hsa-miR-339-5p, hsa-miR-466, hsa-miR-10b-5p, hsa-miR-8066
